# GO0043069 negative regulation of programmed cell death

Organism: Mus musculus
Source: miEAA, miRWalk GO mature

microRNAs (8):
mmu-miR-124-3p, mmu-miR-149-5p, mmu-miR-15a-5p, mmu-miR-17-5p, mmu-miR-221-3p, mmu-miR-222-3p, mmu-miR-301b-3p, mmu-miR-494-3p
